Organism: Homo sapiens
Source: DGIdb

Targets (49):
- HSD17B10 (hydroxysteroid 17-beta dehydrogenase 10): DTC
- UGT1A8 (UDP glucuronosyltransferase family 1 member A8): PharmGKB
- RXRA (retinoid X receptor alpha): DTC
- CYP1A2 (cytochrome P450 family 1 subfamily A member 2): DTC
- PPARD (peroxisome proliferator activated receptor delta): DTC
- VDR (vitamin D receptor): PharmGKB
- PIK3CG (phosphatidylinositol-4,5-bisphosphate 3-kinase catalytic subunit gamma): NCI
- P4HB (prolyl 4-hydroxylase subunit beta): DTC
- NR3C1 (nuclear receptor subfamily 3 group C member 1): DTC
- AOX1 (aldehyde oxidase 1): inhibitor; GuideToPharmacology
- UBE2N (ubiquitin conjugating enzyme E2 N): DTC
- PLAT (plasminogen activator, tissue type): NCI
- TSHB (thyroid stimulating hormone subunit beta): NCI
- AR (androgen receptor): DTC
- KDM4A (lysine demethylase 4A): DTC
- GPER1 (G protein-coupled estrogen receptor 1): agonist; GuideToPharmacology
- ATXN2 (ataxin 2): DTC
- IL6R (interleukin 6 receptor): DTC
- IL1B (interleukin 1 beta): NCI
- ZNF423 (zinc finger protein 423): PharmGKB
- NR1H4 (nuclear receptor subfamily 1 group H member 4): DTC
- MPHOSPH8 (M-phase phosphoprotein 8): DTC
- ESR1 (estrogen receptor 1): agonist, inhibitor; DTC, FDA, GuideToPharmacology, TEND, TTD, TdgClinicalTrial
- IL6ST (interleukin 6 cytokine family signal transducer): DTC
- ESR2 (estrogen receptor 2): inhibitor, modulator; ChEMBL, DTC, GuideToPharmacology, PharmGKB, TEND, TdgClinicalTrial
- IDH1 (isocitrate dehydrogenase (NADP(+)) 1): DTC
- PIK3CA (phosphatidylinositol-4,5-bisphosphate 3-kinase catalytic subunit alpha): NCI
- MAPT (microtubule associated protein tau): DTC
- RACGAP1 (Rac GTPase activating protein 1): DTC
- ALDH1A1 (aldehyde dehydrogenase 1 family member A1): DTC
- GBA1 (glucosylceramidase beta 1): DTC
- THPO (thrombopoietin): DTC
- GNRH1 (gonadotropin releasing hormone 1): NCI
- KCNH2 (potassium voltage-gated channel subfamily H member 2): DTC
- BAZ2B (bromodomain adjacent to zinc finger domain 2B): DTC
- CYP3A4 (cytochrome P450 family 3 subfamily A member 4): DTC
- GMNN (geminin DNA replication inhibitor): DTC
- PPARG (peroxisome proliferator activated receptor gamma): DTC
- UGT1A1 (UDP glucuronosyltransferase family 1 member A1): PharmGKB
- CBX1 (chromobox 1): DTC
- CYP2C19 (cytochrome P450 family 2 subfamily C member 19): DTC
- EHMT2 (euchromatic histone lysine methyltransferase 2): DTC
- PTGS2 (prostaglandin-endoperoxide synthase 2): NCI
- TERT (telomerase reverse transcriptase): NCI
- CYP2D6 (cytochrome P450 family 2 subfamily D member 6 (gene/pseudogene)): DTC
- GHRL (ghrelin and obestatin prepropeptide): NCI
- PRL (prolactin): NCI
- TP53 (tumor protein p53): DTC
- IGF1R (insulin like growth factor 1 receptor): NCI

Compound: RALOXIFENE HYDROCHLORIDE
